Organism: Mus musculus
Source: MSigDB 2026.2.Mm, Mammalian Phenotype Ontology

Members (12):
Smtn, Dlx2, Slc6a4, Myh11, Nrtn, Gfra1, Gdnf, Ret, Ntsr1, Gfra2, Lmod1, Gucy1b1

Gene set: MP_INTESTINAL_HYPOPERISTALSIS
reduced intestinal movement characterized by waves of alternate circular contraction and relaxation of the muscular walls of the bowel that move bowel contents forward
Exact source: MP:0003290
